Relations of Homo sapiens HP1BP3 in MSigDB transcription factor motif sets, through Pathway Commons

HP1BP3 has its expression controlled by ALX1; ATF4; RUNX1; TRAF4.